Organism: Homo sapiens
Source: KEA3, ARCHS4.coexp library
Content: genes co-expressed with the kinase across public RNA-seq samples

Co-expressed genes (300):
A1BG, A1CF, AADAC, AADACL2, AADACL3, ABCA12, ABCA6, ABCA9, ABCB11, ABCB4, ABCC6, ABCG5, ABCG8, ACADSB, ACMSD, ACOT12, ACOX1, ACSM2A, ACSM2B, ACSM5, ADAM32, ADH1A, ADH1B, ADH1C, ADH4,
ADH6, AFM, AGMO, AGTR1, AGXT, AGXT2, AKR1B15, AKR1C4, AKR1D1, ALB, ALDH1L1, ALDH6A1, ALDH8A1, AMBP, ANG, ANGPTL3, AOX1, APCS, APOA5, APOC1, APOC3, APOC4-APOC2, APOF, APOH, APOM,
ARG1, ASGR2, ASPRV1, ATP4A, ATP4B, AZGP1, AZGP1P1, B4GALNT2, BAAT, BHMT, BHMT2, C1S, C3P1, C4A, C4BPA, C5, C6, C8A, C8B, C9, CBLIF, CCDC122, CCDC125, CCDC169, CERS3,
CFAP69, CFB, CFH, CFHR1, CFHR2, CFHR3, CFHR4, CFHR5, CFI, CLCA2, CLN5, CP, CPB2, CPN2, CYB5A, CYP2A6, CYP2B6, CYP2C18, CYP2C19, CYP2C8, CYP2C9, CYP2D6, CYP2E1, CYP39A1, CYP3A4,
CYP3A5, CYP3A7, CYP4A11, CYP4A22, CYP4F2, CYP4F3, CYP8B1, DAO, DCD, DGAT2L6, DIO1, DMGDH, DMKN, DPYS, DSC1, DSC3, DSG1, DSP, EHHADH, ENTPD5, F11, F12, F13B, F2, F7,
F9, FAM228B, FBXO15, FETUB, FGA, FGB, FGG, FGL1, FLG, FLG2, FMO3, FMO5, FRG2HP, FRK, FTCD, G6PC1, GADL1, GATM, GBA3, GBP7, GCKR, GJB1, GLYAT, GLYATL1, GRHL1,
GSTA1, GYS2, HAAO, HABP2, HAL, HAO1, HAO2, HGD, HMGCS2, HP, HPD, HPN, HPR, HPX, HRG, HSD11B1, HSD17B13, HSD17B2, HSD17B6, INHBC, INTU, ITGB6, ITIH1, ITIH3, ITIH4,
KIAA1217, KLKB1, KNG1, KRT2, KRT77, LBP, LEAP2, LECT2, LIPC, LIPF, LPA, MASP2, MAT1A, MBL2, MGP, MST1, MTND4P20, MTTP, MYORG, NECTIN4, NF1, NR1H4, NXNL2, OR5B3, OR7A5,
ORM1, ORM2, OTC, PAH, PBLD, PCK1, PERP, PGLYRP2, PKHD1, PLA2G12B, PLA2R1, PLEKHA5, PLG, PLGLB2, POF1B, PON1, PON3, PPARGC1A, PPY, PROC, PRODH2, PROS1, PSAPL1, PSMB3, PTGR1,
PTPN3, RBP4, RBP5, RDH16, REXO1L8P, RGN, RIDA, RNASE4, RNF128, RPAP2, SAA4, SCP2, SELENOP, SERPINA1, SERPINA10, SERPINA11, SERPINA12, SERPINA4, SERPINA7, SERPINB12, SERPINB5, SERPINC1, SERPIND1, SERPINF2, SGK2,
SLC10A1, SLC12A2, SLC16A1P1, SLC17A2, SLC17A4, SLC22A1, SLC22A10, SLC22A25, SLC22A7, SLC25A47, SLC27A2, SLC27A5, SLC28A1, SLC2A2, SLC38A4, SLCO1B1, SMIM14, SMLR1, SPATA6L, SPINK5, SPTLC3, SRD5A1, SULT1B1, SULT1E1, SULT2A1,
TAT, TDO2, TIGD1, TMEM161BP1, TMEM212, TMEM45A, TMPRSS6, TMT1A, TP63, TPH2, TRIM29, TSKU, TTPA, UGT2B4, UGT3A1, UPB1, UROC1, USP17L12, USP17L19, USP17L21, VN1R17P, VNN1, VTN, WDPCP, WDR72

Kinase: PIK3C2G (phosphatidylinositol-4-phosphate 3-kinase catalytic subunit type 2 gamma)
